Disease: spondylocostal dysostosis 5
Species: Homo sapiens
Database: Alliance of Genome Resources disease annotations
Description: A spondylocostal dysostosis that has material basis in heterozygous, homozygous, or compound heterozygous mutation in the TBX6 gene on chromosome 16p11.2.
Identifier: DOID:0112363
Synonyms: congenital scoliosis with or without rib anomalies; SCDO5; spondylothoracic dysostosis; TACS; TBX6-associated congenital scoliosis; TBX6-RELATED CONDITION
Parent terms: is a spondylocostal dysostosis; is a autosomal genetic disease
Evidence codes: IAGP association of genotype and phenotype; IEA electronic annotation

Associated genes (1):
- TBX6 (T-box transcription factor 6): implicated, IAGP | implicated via orthology, IEA based on Tbx6 (Mmu)
